GO term: mitotic spindle assembly
Species: Nakaseomyces glabratus CBS 138
Database: Gene Ontology annotations
Description: Mitotic bipolar spindle assembly begins with spindle microtubule nucleation from the separated spindle pole body, includes spindle elongation during prometaphase, and is complete when all kinetochores are stably attached the spindle, and the spindle assembly checkpoint is satisfied.
Identifier: GO:0090307
Synonyms: spindle assembly involved in mitosis
Parent terms: is a mitotic spindle organization; is a spindle assembly; part of mitotic sister chromatid segregation
Child terms with annotated genes: mitotic spindle midzone assembly (2); mitotic spindle formation (spindle phase one) (1); mitotic spindle formation (spindle phase two) (1); microtubule anchoring at mitotic spindle pole body (1)
Aspect: biological process
Evidence codes: IEA electronic annotation

Genes annotated directly: acts upstream of or within, IEA (4):
- CAGL0I02464g
- CAGL0L04136g
- CAGL0M07898g
- VIP1 (inositol polyphosphate kinase VIP1)

Further genes annotated to more specific terms (3):
CAGL0I07029g, CAGL0J08888g, KAR3
